Organism: Homo sapiens
Source: Enrichr library DisGeNET
Set type: genes associated with a disease
Resource: https://www.disgenet.org

Genes (119):
A4GALT, ACTN1, ANKRD28, AP2B1, ARPC2, ATG14, ATP5F1B, ATXN2, BRD3, BRF1, C1orf105, CABLES1, CAMTA1, CAPZA2, CARMIL1, CD226, CRKL, CTSZ, CUBN, CUL4A, CUX1, DDO, DNM3, DOCK10, DOCK7,
DOCK8, EHD3, ELMO1, ERI1, F2R, FAM107B, FAR2, FCER1G, FOXO3, GCSAML, GFI1B, GNAS, GNAS-AS1, GP1BA, GP6, GRK5, GRTP1, GRTP1-AS1, GSE1, HEMGN, ING5, INPP4B, IQGAP2, JADE2, JMJD1C,
KALRN, LHFPL2, LNX2, LRCH1, MARK4, MEF2C, MEF2C-AS1, MICA, MICALL1, MOV10L1, NCK2, NINJ2, NRIP1, NUP210L, PACSIN2, PDIA5, PEAR1, PLCB1, PLCG2, PRDM16, PRELID3B, RAB11FIP3, RHCE, RIN2, RNPEPL1,
RTTN, RWDD3, SEC14L5, SETD2, SIRPD, SKI, SLC12A7, SLC44A2, SLFN14, SNX9, SSBP3, ST3GAL4, ST7L, STIM1, SVEP1, SWAP70, SYK, TAGLN2, TESK2, TLCD4-RWDD3, TLK1, TLN1, TMCC2, TMEM120B, TMEM131L,
TPM1, TPM4, TRANK1, TRIM58, TSPAN9, TUBA1C, TUBA4A, TUBA4B, TUBB1, TXK, USP7, VAV1, VWA7, WBP2NL, ZCWPW1, ZDHHC14, ZFPM2, ZMIZ1, ZNF831

Gene list: Platelet distribution width measurement
